Organism: Homo sapiens
Source: miEAA, GO Annotations indirect mature

microRNAs (262):
hsa-miR-3118, hsa-miR-4782-5p, hsa-miR-6499-3p, hsa-miR-149-3p, hsa-miR-4480, hsa-miR-665, hsa-miR-1244, hsa-miR-516b-5p, hsa-miR-24-3p, hsa-miR-7705, hsa-miR-4439, hsa-miR-4769-3p, hsa-miR-550b-2-5p, hsa-miR-10b-5p, hsa-miR-579-3p, hsa-miR-4312, hsa-miR-888-3p, hsa-miR-5699-3p, hsa-miR-95-5p, hsa-miR-1238-3p, hsa-miR-512-5p, hsa-miR-373-5p, hsa-miR-3614-5p, hsa-miR-382-5p, hsa-miR-4725-5p,
hsa-miR-16-5p, hsa-miR-3611, hsa-miR-371b-5p, hsa-miR-4674, hsa-miR-92a-3p, hsa-miR-5186, hsa-miR-3941, hsa-miR-34b-3p, hsa-miR-621, hsa-miR-93-5p, hsa-miR-219b-3p, hsa-miR-17-5p, hsa-miR-373-3p, hsa-miR-4763-3p, hsa-miR-4736, hsa-miR-4481, hsa-miR-3689c, hsa-miR-1257, hsa-miR-873-5p, hsa-miR-4513, hsa-miR-802, hsa-miR-3667-5p, hsa-miR-6511a-5p, hsa-miR-6715b-3p, hsa-miR-4683,
hsa-miR-4717-3p, hsa-miR-6840-3p, hsa-miR-6516-5p, hsa-miR-466, hsa-miR-206, hsa-miR-3146, hsa-miR-186-3p, hsa-miR-6771-5p, hsa-miR-5189-5p, hsa-miR-410-3p, hsa-miR-1238-5p, hsa-miR-620, hsa-miR-4745-5p, hsa-miR-3689b-3p, hsa-miR-3612, hsa-miR-130a-5p, hsa-miR-4778-5p, hsa-miR-6779-5p, hsa-miR-19b-3p, hsa-miR-550a-3-5p, hsa-miR-4668-3p, hsa-miR-4433a-3p, hsa-miR-1279, hsa-miR-485-5p, hsa-miR-10a-5p,
hsa-miR-128-3p, hsa-miR-6785-5p, hsa-miR-3164, hsa-miR-6720-5p, hsa-miR-6787-3p, hsa-miR-452-3p, hsa-miR-9-5p, hsa-miR-6500-3p, hsa-miR-5586-3p, hsa-miR-5706, hsa-miR-4537, hsa-miR-3188, hsa-miR-6715a-3p, hsa-miR-541-5p, hsa-miR-302b-5p, hsa-miR-4320, hsa-miR-1227-3p, hsa-miR-1270, hsa-miR-1299, hsa-miR-378g, hsa-miR-4282, hsa-miR-4722-5p, hsa-miR-218-5p, hsa-miR-6855-3p, hsa-miR-455-3p,
hsa-miR-31-5p, hsa-miR-4421, hsa-miR-542-3p, hsa-miR-148b-3p, hsa-miR-130b-3p, hsa-miR-2467-3p, hsa-miR-4701-3p, hsa-miR-129-5p, hsa-miR-1262, hsa-miR-4257, hsa-miR-20b-5p, hsa-miR-155-5p, hsa-miR-664b-3p, hsa-miR-564, hsa-miR-196a-3p, hsa-miR-515-5p, hsa-miR-1245a, hsa-miR-6811-3p, hsa-miR-4679, hsa-miR-6821-3p, hsa-miR-335-5p, hsa-miR-23c, hsa-miR-302f, hsa-miR-3613-3p, hsa-miR-4727-5p,
hsa-miR-630, hsa-miR-6077, hsa-miR-4284, hsa-miR-3136-5p, hsa-miR-769-5p, hsa-miR-4768-3p, hsa-miR-939-3p, hsa-miR-4649-3p, hsa-miR-504-5p, hsa-miR-6817-5p, hsa-miR-30a-3p, hsa-miR-6746-5p, hsa-miR-183-5p, hsa-miR-4695-5p, hsa-miR-4314, hsa-miR-6749-3p, hsa-miR-3187-5p, hsa-miR-6514-3p, hsa-miR-124-3p, hsa-miR-519d-3p, hsa-miR-7151-3p, hsa-miR-603, hsa-miR-1271-5p, hsa-miR-613, hsa-miR-6776-5p,
hsa-miR-890, hsa-miR-30c-2-3p, hsa-miR-186-5p, hsa-miR-30c-5p, hsa-miR-182-5p, hsa-miR-134-5p, hsa-miR-371a-5p, hsa-miR-6780a-5p, hsa-miR-4695-3p, hsa-miR-484, hsa-miR-6799-5p, hsa-miR-4501, hsa-miR-329-3p, hsa-miR-6736-5p, hsa-miR-23a-3p, hsa-miR-30b-3p, hsa-miR-661, hsa-miR-96-5p, hsa-miR-1-3p, hsa-miR-1286, hsa-miR-650, hsa-miR-193b-3p, hsa-miR-6512-3p, hsa-miR-4478, hsa-miR-6767-3p,
hsa-miR-4437, hsa-miR-15a-3p, hsa-miR-3929, hsa-miR-612, hsa-miR-450a-5p, hsa-miR-640, hsa-miR-150-5p, hsa-miR-6086, hsa-miR-616-5p, hsa-miR-888-5p, hsa-miR-4252, hsa-miR-1910-3p, hsa-miR-8485, hsa-miR-4728-5p, hsa-miR-891a-3p, hsa-miR-4786-5p, hsa-miR-8082, hsa-miR-6514-5p, hsa-miR-508-5p, hsa-miR-1236-5p, hsa-miR-6742-3p, hsa-miR-6860, hsa-miR-377-5p, hsa-miR-1827, hsa-miR-26b-5p,
hsa-miR-4645-3p, hsa-miR-106b-5p, hsa-miR-153-5p, hsa-miR-7106-5p, hsa-miR-5693, hsa-miR-944, hsa-miR-378a-5p, hsa-miR-4729, hsa-miR-4765, hsa-miR-194-3p, hsa-miR-4797-5p, hsa-miR-330-3p, hsa-miR-4698, hsa-miR-7150, hsa-miR-519e-5p, hsa-miR-6857-3p, hsa-miR-766-3p, hsa-miR-383-3p, hsa-miR-320a-3p, hsa-miR-4785, hsa-miR-1271-3p, hsa-miR-550a-5p, hsa-miR-29c-3p, hsa-miR-6861-5p, hsa-miR-6849-3p,
hsa-let-7f-5p, hsa-miR-6884-5p, hsa-miR-7-5p, hsa-miR-23b-3p, hsa-miR-3689a-3p, hsa-miR-4672, hsa-miR-5696, hsa-miR-20a-5p, hsa-miR-136-5p, hsa-miR-6820-3p, hsa-miR-6788-5p, hsa-miR-1273h-5p, hsa-miR-670-3p, hsa-miR-19a-3p, hsa-miR-339-5p, hsa-miR-6883-5p, hsa-miR-5690, hsa-miR-6790-3p, hsa-miR-214-5p, hsa-miR-887-5p, hsa-miR-3174, hsa-miR-4534, hsa-miR-1207-5p, hsa-miR-1285-3p, hsa-miR-302d-5p,
hsa-miR-372-5p, hsa-miR-362-3p, hsa-miR-7160-5p, hsa-miR-7977, hsa-miR-6128, hsa-miR-30c-1-3p, hsa-miR-4758-5p, hsa-miR-759, hsa-miR-6730-3p, hsa-miR-8079, hsa-miR-3190-3p, hsa-miR-1276

microRNA set: exonucleolytic catabolism of deadenylated mRNA (GO:0043928)
